# Golgi vesicle transport (GO:0048193)

Organism: Mus musculus
Source: miEAA, GO Annotations indirect mature

microRNAs (12):
- mmu-miR-136-5p
- mmu-miR-15a-5p
- mmu-miR-17-5p
- mmu-miR-181a-5p
- mmu-miR-24-3p
- mmu-miR-26a-5p
- mmu-miR-297a-5p
- mmu-miR-338-3p
- mmu-miR-340-5p
- mmu-miR-34b-5p
- mmu-miR-7b-5p
- mmu-miR-9-5p
